Organism: Homo sapiens
Source: Harmonizome dataset HMDB Metabolites of Enzymes
Set type: metabolite
Association: protein-metabolite associations by manual literature curation
Measurement: association by literature curation

Genes (34):
- APOA1 (apolipoprotein A1)
- APOA4 (apolipoprotein A4)
- APOA5 (apolipoprotein A5)
- APOB (apolipoprotein B)
- APOC3 (apolipoprotein C3)
- APOE (apolipoprotein E)
- CD36 (CD36 molecule (CD36 blood group))
- CEL (carboxyl ester lipase)
- CES1 (carboxylesterase 1)
- CETP (cholesteryl ester transfer protein)
- CPT1A (carnitine palmitoyltransferase 1A)
- CPT1B (carnitine palmitoyltransferase 1B)
- CPT2 (carnitine palmitoyltransferase 2)
- DGAT1 (diacylglycerol O-acyltransferase 1)
- DGAT2 (diacylglycerol O-acyltransferase 2)
- LIPA (lipase A, lysosomal acid type)
- LIPC (lipase C, hepatic type)
- LIPE (lipase E, hormone sensitive type)
- LIPF (lipase F, gastric type)
- LIPG (lipase G, endothelial type)
- LPL (lipoprotein lipase)
- MGLL (monoglyceride lipase)
- MOGAT1 (monoacylglycerol O-acyltransferase 1)
- MOGAT2 (monoacylglycerol O-acyltransferase 2)
- MOGAT3 (monoacylglycerol O-acyltransferase 3)
- MTTP (microsomal triglyceride transfer protein)
- P4HB (prolyl 4-hydroxylase subunit beta)
- PLB1 (phospholipase B1)
- PNLIP (pancreatic lipase)
- PNLIPRP1 (pancreatic lipase related protein 1)
- PNLIPRP2 (pancreatic lipase related protein 2 (gene/pseudogene))
- PNPLA3 (patatin like domain 3, 1-acylglycerol-3-phosphate O-acyltransferase)
- PNPLA4 (patatin like domain 4, phospholipase and triacylglycerol lipase)
- SLC27A1 (solute carrier family 27 member 1)

Gene list: TG(14:0/18:3(6Z,9Z,12Z)/22:6(4Z,7Z,10Z,13Z,16Z,19Z))
Link: http://www.hmdb.ca/metabolites/HMDB42569
